Organism: Homo sapiens
Source: miEAA, GO Annotations indirect mature

microRNAs (119):
hsa-miR-615-3p, hsa-miR-30a-3p, hsa-miR-204-5p, hsa-miR-4284, hsa-miR-6818-5p, hsa-miR-373-3p, hsa-miR-449a, hsa-let-7c-5p, hsa-miR-124-3p, hsa-miR-155-3p, hsa-miR-217-5p, hsa-miR-182-5p, hsa-miR-4465, hsa-miR-3190-5p, hsa-miR-6885-5p, hsa-miR-181d-5p, hsa-miR-4778-5p, hsa-miR-6887-5p, hsa-miR-200c-3p, hsa-miR-4428, hsa-miR-4472, hsa-miR-1296-3p, hsa-miR-6795-5p, hsa-miR-24-3p, hsa-miR-126-3p,
hsa-miR-150-5p, hsa-miR-181b-5p, hsa-miR-19b-3p, hsa-miR-129-5p, hsa-miR-29c-3p, hsa-miR-574-5p, hsa-miR-4652-3p, hsa-miR-6835-5p, hsa-miR-498-5p, hsa-miR-216a-5p, hsa-miR-449b-5p, hsa-miR-221-3p, hsa-miR-6499-3p, hsa-miR-92b-3p, hsa-miR-4433b-3p, hsa-miR-155-5p, hsa-miR-6849-3p, hsa-miR-3173-3p, hsa-miR-216b-5p, hsa-miR-3671, hsa-miR-26a-5p, hsa-miR-149-5p, hsa-miR-192-5p, hsa-miR-30c-5p, hsa-miR-6787-3p,
hsa-miR-128-3p, hsa-miR-5693, hsa-miR-595, hsa-miR-181c-5p, hsa-miR-17-5p, hsa-miR-215-5p, hsa-miR-342-3p, hsa-miR-5579-3p, hsa-miR-34a-3p, hsa-miR-127-5p, hsa-miR-4447, hsa-miR-6885-3p, hsa-miR-6867-5p, hsa-miR-4745-5p, hsa-miR-766-3p, hsa-miR-130b-5p, hsa-miR-138-5p, hsa-miR-133b, hsa-miR-106b-5p, hsa-miR-539-5p, hsa-miR-543, hsa-miR-574-3p, hsa-miR-3065-3p, hsa-miR-4481, hsa-miR-328-5p,
hsa-miR-6841-5p, hsa-miR-92a-3p, hsa-miR-25-3p, hsa-miR-548at-5p, hsa-miR-4758-5p, hsa-miR-23b-3p, hsa-miR-331-3p, hsa-miR-200b-3p, hsa-miR-520c-3p, hsa-miR-607, hsa-miR-383-3p, hsa-miR-143-5p, hsa-miR-6755-5p, hsa-miR-181a-5p, hsa-miR-4474-5p, hsa-miR-1305, hsa-miR-32-5p, hsa-miR-4433a-3p, hsa-miR-142-3p, hsa-miR-34a-5p, hsa-miR-199b-5p, hsa-miR-555, hsa-miR-140-5p, hsa-miR-9-5p, hsa-miR-429,
hsa-miR-26b-5p, hsa-miR-3926, hsa-miR-1294, hsa-miR-6891-5p, hsa-miR-1228-3p, hsa-miR-548s, hsa-miR-193b-3p, hsa-let-7b-5p, hsa-miR-1297, hsa-miR-1238-5p, hsa-miR-22-3p, hsa-miR-142-5p, hsa-miR-93-5p, hsa-miR-7109-5p, hsa-miR-199a-5p, hsa-miR-194-5p, hsa-miR-132-3p, hsa-miR-374a-5p, hsa-miR-19a-3p

microRNA set: peptidyl-lysine acetylation (GO:0018394)
